Structure: heart (part 11 of 12)
Species: Mus musculus
Database: Alliance of Genome Resources curated wild-type expression
Identifier: EMAPA:16105
Parent terms: is a organ; part of cardiovascular system; part of heart and pericardium
Child terms with annotated genes: cardiogenic plate (55); heart mesentery (34); primitive heart tube (579); sinus venosus (91); bulbus cordis (61); common atrial chamber (143); outflow tract (396); primitive ventricle (321); atrioventricular canal (202); heart atrium (1369); bulboventricular groove (4); endocardial cushion (222); heart ventricle (1559); bulboventricular region (14); bulbar cushion (11); endocardial tissue (62); heart valve (393); aortic sinus (1); endocardial tube (77); endocardial lining (261); cardiac jelly (12); cardiac muscle tissue (631); coronary vascular plexus (6); heart blood vessel (71); heart septum (148); impulse conducting system (40); heart mesenchyme (37); cardiac fibrous skeleton (1); cardiac interstitium (8); heart valve primordium (9); heart endothelium (29); secondary heart field (74); heart apex (21); primary heart field (14); heart trabecula (119); atrioventricular sulcus (10)
Aspect: anatomical structure
Further genes annotated only to more specific terms: 370

Genes expressed here, continued:
- Slc7a8 (solute carrier family 7 (cationic amino acid transporter, y+ system), member 8): (TS28, RT-PCR)
- Slc8a1: (TS12, knock-in reporter) PMID:11344090; (TS19, RT-PCR) PMID:17932251; 52 more
- Slc9a1: (TS27, western) PMID:12063300; (TS26, western) PMID:12063300; 3 more
- Slc9a6: (TS28, RT-PCR); (TS28, knock-in reporter)
- Slc9a8: (TS22, RNA in situ) PMID:14681479
- Slc9a9: (TS20, RNA in situ) PMID:14569117
- Slc9d1: (TS28, knock-in reporter) PMID:24194600
- Slco5a1: (TS28, RT-PCR) PMID:19043588
- Slit2: (TS17, RNA in situ) PMID:16870172; (TS20, RT-PCR) PMID:16870172; 3 more
- Slit3: (TS11, RNA in situ) PMID:20941780; (TS15, RNA in situ) PMID:20941780; 2 more
- Slitrk5: (TS28, northern) PMID:14550773
- Slitrk6: (TS28, northern) PMID:14550773
- Slk (STE20-like kinase): (TS28, northern) PMID:9808774; (TS28, northern) PMID:8346215; 2 more
- Slmap: (TS27, RT-PCR) PMID:19075228; (TS27, RT-PCR) PMID:21379568; 5 more
- Slu7: (TS20, RNA in situ) PMID:17804646
- Slx9: (TS28, RT-PCR) PMID:12466854; (TS17, RNA in situ) PMID:12466854
- Smad1: (TS19, immunohistochemistry) PMID:21246655; (TS21, RNA in situ) PMID:9566949; 3 more
- Smad2: (TS17, immunohistochemistry) PMID:12799085; (TS21, RNA in situ) PMID:9566949; 4 more
- Smad3: (TS26, RT-PCR) PMID:36877136; (TS20, RT-PCR) PMID:36877136; 3 more
- Smad5: (TS20, immunohistochemistry) PMID:21246655; (TS15, RNA in situ) PMID:10079226; 4 more
- Smad6: (TS22, northern) PMID:12149478; (TS15, RNA in situ) PMID:20059953; 4 more
- Smad7: (TS16, RNA in situ) PMID:11231077; (TS22, northern) PMID:12149478
- Smad9 (SMAD family member 9): (TS13, knock-in reporter) PMID:16765933; (TS19, immunohistochemistry) PMID:21246655; 2 more
- Smagp: (TS28, RT-PCR) PMID:31202927
- Smap2: (TS28, RT-PCR) PMID:21574244
- Smarca2: (TS28, RT-PCR) PMID:20571081; (TS13, immunohistochemistry) PMID:11231080; 1 more
- Smarca4: (TS14, immunohistochemistry) PMID:11231080; (TS23, RT-PCR) PMID:22621927; 9 more
- Smarca5: (TS28, northern) PMID:11359880; (TS16, RT-PCR) PMID:15778864
- Smarcb1: (TS15, RNA in situ) PMID:11095756; (TS12, RNA in situ) PMID:11095756
- Smarcc1: (TS28, western) PMID:18206867
- Smarcd2: (TS28, knock-in reporter) PMID:24194600
- Smarcd3 (SWI/SNF related BAF chromatin remodeling complex subunit D3): (TS24, RNA in situ) PMID:14701856; (TS15, RT-PCR) PMID:22621927; 3 more
- Smarce1: (TS17, RNA in situ) PMID:20059953; (TS17, RNA in situ) PMID:24146773; 2 more
- Smc1a: (TS22, RNA in situ) PMID:14681479
- Smc2: (TS22, RNA in situ) PMID:14681479
- Smc3: (TS17, RNA in situ) PMID:39085358; (TS19, RT-PCR) PMID:39085358; 12 more
- Smc4: (TS22, RNA in situ) PMID:14681479
- Smim11 (small integral membrane protein 11): (TS28, knock-in reporter) PMID:24194600; (TS22, RNA in situ) PMID:14681479; 2 more
- Smim40: (TS28, RT-PCR) PMID:15112104
- Smn1: (TS28, northern) PMID:9434164; (TS28, northern) PMID:9070939; 3 more
- Smo: (TS20, immunohistochemistry) PMID:34486668; (TS20, RT-PCR) PMID:24016759
- Smoc2: (TS28, knock-in reporter) PMID:24194600
- Smpd3: (TS22, RNA in situ) PMID:14681479
- Smpx: (TS17, RNA in situ) PMID:11238910; (TS19, RNA in situ) PMID:11238910; 1 more
- Smtnl1: (TS28, western) PMID:18310078
- Smtnl2: (TS28, RT-PCR) PMID:31202927; (TS15, RNA in situ) PMID:17462595
- Smurf1 (SMAD specific E3 ubiquitin protein ligase 1): (TS28, knock-in reporter) PMID:24194600
- Smurf2: (TS28, knock-in reporter) PMID:24194600
- Smyd1: (TS14, RNA in situ) PMID:15890826; (TS28, northern) PMID:16805913; 9 more
- Smyd2: (TS21, RNA in situ) PMID:16805913; (TS28, northern) PMID:16805913; 1 more
- Smyd3: (TS28, northern) PMID:16805913
- Smyd5 (SET and MYND domain containing 5): (TS28, RT-PCR) PMID:20305823
- Snai1: (TS15, RT-PCR) PMID:20960543; (TS15, RT-PCR) PMID:19703439; 11 more
- Snai2: (TS15, knock-in reporter) PMID:18663143; (TS20, RT-PCR) PMID:17274974; 9 more
- Snai3: (TS28, northern) PMID:10606664
- Snap25: (TS27, western) PMID:37113766
- Snap29: (TS17, RT-PCR) PMID:25658046
- Snap47: (TS28, western) PMID:16621800; (TS28, northern) PMID:16621800
- Snap91: (TS28, western) PMID:25552701; (TS23, RNA in situ) PMID:21267068
- Snapc1: (TS28, knock-in reporter) PMID:24194600
- Snapin: (TS28, knock-in reporter) PMID:24194600
- Snca (synuclein, alpha): (TS28, northern) PMID:9601701
- Sncaip: (TS17, RNA in situ) PMID:20059953
- Sncg: (TS28, RT-PCR) PMID:18424589
- Sned1: (TS28, northern) PMID:15162516
- Snf8: (TS17, RT-PCR) PMID:37573008; (TS19, RT-PCR) PMID:37573008
- Snhg5: (TS20, RT-PCR) PMID:24939938; (TS28, RT-PCR) PMID:24939938; 1 more
- Snip1: (TS17, RNA in situ) PMID:20059953; (TS17, RNA in situ) PMID:24146773
- Snrk: (TS25, immunohistochemistry) PMID:25505152; (TS27, RT-PCR) PMID:25505152; 4 more
- Snrnp200: (TS28, knock-in reporter) PMID:24194600
- Snrnp70: (TS23, RT-PCR) PMID:21283520; (TS28, RT-PCR) PMID:21283520
- Snrpa1: (TS28, northern) PMID:12036604
- Snw1: (TS22, RNA in situ) PMID:14681479
- Snx15: (TS28, western) PMID:26115702; (TS28, RT-PCR) PMID:26115702
- Snx18: (TS28, knock-in reporter) PMID:24194600
- Snx3: (TS23, RNA in situ) PMID:23416069; (TS15, knock-in reporter) PMID:33214242; 1 more
- Soat1: (TS22, RNA in situ) PMID:14681479
- Sobp: (TS28, RT-PCR) PMID:18579736
- Socs2 (suppressor of cytokine signaling 2): (TS28, northern) PMID:11401434
- Socs3: (TS28, northern) PMID:9032278
- Socs7: (TS28, northern) PMID:15494444
- Sod1: (TS20, RNA in situ) PMID:17786570; (TS28, RT-PCR) PMID:12466854; 18 more
- Sod2: (TS13, RNA in situ) PMID:21710439; (TS24, western) PMID:38266827; 4 more
- Sod3: (TS21, RNA in situ) PMID:21156216; (TS23, RNA in situ) PMID:21156216; 4 more
- Sohlh2: (TS19, RNA in situ) PMID:24146773; (TS19, RNA in situ) PMID:20059953; 5 more
- Son: (TS22, RNA in situ) PMID:14681479; (TS28, RT-PCR) PMID:12466854; 2 more
- Sorbs1: (TS23, RNA in situ) PMID:21267068; (TS22, RT-PCR) PMID:19075228; 5 more
- Sorbs2: (TS14, RT-PCR) PMID:17286962; (TS16, RNA in situ) PMID:17286962; 1 more
- Sorbs3: (TS21, RNA in situ) PMID:11472845; (TS15, RNA in situ) PMID:11472845; 2 more
- Sorcs2: (TS22, RNA in situ) PMID:11165493; (TS19, RNA in situ) PMID:11165493; 1 more
- Sorl1: (TS28, knock-in reporter) PMID:24194600; (TS28, northern) PMID:9726247; 1 more
- Sort1: (TS28, knock-in reporter) PMID:24194600; (TS15, RNA in situ) PMID:10064893
- Sos1: (TS28, northern) PMID:1631150
- Sos2: (TS28, northern) PMID:1631150
- Sost: (TS28, knock-in reporter) PMID:23994639
- Sostdc1: (TS28, RT-PCR) PMID:12617826
- Sox10: (TS20, RNA in situ) PMID:41155247; (TS21, RNA in situ) PMID:41155247; 1 more
- Sox11: (TS13, RNA in situ) PMID:20596238; (TS22, knock-in reporter) PMID:15254231; 2 more
- Sox12: (TS27, northern) PMID:18403418
- Sox15: (TS15, RNA in situ) PMID:20059953
- Sox17: (TS26, RT-PCR) PMID:24418654
- Sox18 (SRY (sex determining region Y)-box 18): (TS13, RNA in situ) PMID:10742113; (TS13, RNA in situ) PMID:30451828; 1 more
- Sox2: (TS28, RT-PCR) PMID:19767420; (TS21, RT-PCR) PMID:17198697; 1 more
- Sox2ot: (TS28, RT-PCR) PMID:19767420
- Sox3 (SRY (sex determining region Y)-box 3): (TS16, RT-PCR) PMID:15778864
- Sox30: (TS21, RT-PCR) PMID:10359848
- Sox4: (TS27, northern) PMID:18403418; (TS28, RT-PCR); 1 more
- Sox4os: (TS28, RT-PCR) PMID:26802803
- Sox5: (TS27, northern) PMID:9755172; (TS22, RNA in situ) PMID:14681479
- Sox6: (TS28, RT-PCR) PMID:19922871; (TS28, RT-PCR); 2 more
- Sox7 (SRY (sex determining region Y)-box 7): (TS28, RT-PCR)
- Sox8: (TS19, knock-in reporter) PMID:11564878; (TS21, RT-PCR) PMID:10684944; 2 more
- Sox9 (SRY (sex determining region Y)-box 9): (TS28, RT-PCR); (TS22, RT-PCR) PMID:19594829; 6 more
- Sp1: (TS24, western) PMID:9177236; (TS26, northern) PMID:11532028; 1 more
- Sp3: (TS26, northern) PMID:11532028; (TS23, RT-PCR) PMID:41666193; 4 more
- Sp4: (TS28, northern) PMID:8660867; (TS26, northern) PMID:11532028; 2 more
- Spa17: (TS28, western) PMID:11415432; (TS28, RT-PCR) PMID:11415432
- Spag5: (TS20, RNA in situ) PMID:23351521; (TS22, RNA in situ) PMID:23351521
- Sparc: (TS13, RNA in situ) PMID:2440898; (TS28, northern) PMID:3384223; 1 more
- Sparcl1: (TS28, northern) PMID:10611244
- Spast: (TS22, RNA in situ) PMID:14681479
- Spata24: (TS28, northern) PMID:19515240; (TS27, western) PMID:19515240
- Spata32: (TS28, RT-PCR) PMID:18621766
- Spata6: (TS28, RT-PCR) PMID:12652657
- Spatc1l (spermatogenesis and centriole associated 1 like): (TS28, RT-PCR) PMID:12466854
- Spcs1: (TS22, RNA in situ) PMID:14681479
- Spdef: (TS17, RNA in situ) PMID:24146773; (TS17, RNA in situ) PMID:20059953; 3 more
- Spdl1: (TS27, RT-PCR) PMID:27694478; (TS27, RT-PCR) PMID:36877136; 1 more
- Speg: (TS19, knock-in reporter) PMID:19118250; (TS26, northern) PMID:19118250
- Sphk1: (TS17, RT-PCR) PMID:16434032; (TS13, RT-PCR) PMID:16434032; 4 more
- Sphk2: (TS17, RT-PCR) PMID:16434032; (TS28, northern) PMID:10751414; 4 more
- Sphkap: (TS14, RT-PCR) PMID:17286962; (TS16, RNA in situ) PMID:17286962
- Spi1: (TS15, RNA in situ) PMID:20059953
- Spic: (TS17, RNA in situ) PMID:20059953; (TS17, RNA in situ) PMID:24146773
- Spin1: (TS28, knock-in reporter) PMID:24194600
- Spink8: (TS22, RT-PCR) PMID:19164599; (TS28, RT-PCR) PMID:19164599; 1 more
- Spo11: (TS28, RT-PCR) PMID:10534401
- Spon1: (TS28, RT-PCR) PMID:31202927
- Spp1: (TS27, immunohistochemistry) PMID:22046352; (TS22, immunohistochemistry) PMID:37067297; 1 more
- Spr: (TS22, RNA in situ) PMID:14681479
- Spred2: (TS13, RNA in situ) PMID:20882678; (TS17, knock-in reporter) PMID:20882678
- Spry1 (sprouty RTK signaling antagonist 1): (TS28, northern) PMID:10498682; (TS28, northern) PMID:12882970
- Spry2: (TS28, northern) PMID:10498682; (TS28, northern) PMID:10074434
- Spry4 (sprouty RTK signaling antagonist 4): (TS28, northern) PMID:10498682; (TS17, knock-in reporter) PMID:29964027; 1 more
- Sptan1: (TS24, RT-PCR) PMID:40602408; (TS19, RT-PCR) PMID:40602408; 2 more
- Sptbn1: (TS20, immunohistochemistry) PMID:24064296; (TS19, northern) PMID:9551868; 3 more
- Sptbn4: (TS28, western) PMID:11294830
- Sptlc2: (TS22, RNA in situ) PMID:14681479
- Sptssa: (TS28, knock-in reporter) PMID:24194600
- Spz1: (TS17, RNA in situ) PMID:20059953
- Sqstm1: (TS27, RT-PCR) PMID:21185285; (TS26, western) PMID:21185285; 10 more
- Srd5a3: (TS20, knock-in reporter) PMID:20637498; (TS28, knock-in reporter) PMID:24194600; 1 more
- Srebf1: (TS22, RNA in situ) PMID:14681479
- Srf: (TS28, northern) PMID:9218459; (TS19, western) PMID:12297045; 8 more
- Srgap1: (TS28, northern) PMID:11672528
- Srgap2: (TS28, northern) PMID:11672528; (TS28, RT-PCR) PMID:17540781
- Srgap3: (TS22, RNA in situ) PMID:14681479
- Srm: (TS22, RNA in situ) PMID:14681479
- Srms: (TS28, RT-PCR)
- Srp9: (TS28, knock-in reporter) PMID:24194600
- Srpk1: (TS22, RNA in situ) PMID:14681479
- Srprb: (TS28, knock-in reporter) PMID:24194600
- Srrt: (TS28, RT-PCR) PMID:18086880; (TS28, northern) PMID:18086880
- Srsf11: (TS28, knock-in reporter) PMID:24194600
- Srsf2: (TS28, RT-PCR) PMID:14963485; (TS28, northern) PMID:11101696
- Srsf3: (TS28, immunohistochemistry) PMID:31145021; (TS19, RT-PCR) PMID:41601313; 13 more
- Ssb: (TS28, northern) PMID:16449655
- Ssc5d: (TS28, RT-PCR) PMID:21217009
- Ssh1: (TS28, northern) PMID:14531860
- Ssh2: (TS28, northern) PMID:14531860
- Ssh3: (TS28, northern) PMID:14531860
- Sstr4: (TS28, RT-PCR)
- Ssu2 (ssu-2 homolog): (TS28, RT-PCR) PMID:27680507
- St3gal1: (TS27, northern) PMID:9184827; (TS28, northern) PMID:9184827
- St3gal2: (TS27, northern) PMID:9184827; (TS28, northern) PMID:9184827; 2 more
- St3gal3: (TS28, northern) PMID:9184827; (TS28, RT-PCR) PMID:10381338; 1 more
- St3gal4: (TS27, northern) PMID:9184827; (TS28, northern) PMID:9184827; 1 more
- St3gal5: (TS28, RT-PCR) PMID:10381338
- St6gal1: (TS22, RNA in situ) PMID:14681479; (TS28, RT-PCR) PMID:12966079; 1 more
- St6galnac2: (TS28, RT-PCR) PMID:10381338
- St6galnac3: (TS28, RT-PCR) PMID:10381338; (TS28, RT-PCR) PMID:10207017
- St6galnac4: (TS28, RT-PCR) PMID:10381338; (TS22, RNA in situ) PMID:14681479; 1 more
- St6galnac5: (TS22, RNA in situ) PMID:14681479
- St7: (TS28, RT-PCR) PMID:40602408; (TS19, RT-PCR) PMID:40602408; 2 more
- St7l: (TS28, RT-PCR) PMID:12060862
- St8sia1: (TS28, RT-PCR)
- St8sia2: (TS16, RNA in situ) PMID:9499389
- St8sia4: (TS28, northern) PMID:8690732; (TS28, northern) PMID:9499389; 2 more
- Stab1: (TS25, northern) PMID:15907457; (TS28, northern) PMID:15907457; 2 more
- Stab2: (TS28, northern) PMID:15907457
- Stam2 (signal transducing adaptor molecule (SH3 domain and ITAM motif) 2): (TS19, knock-in reporter) PMID:22143071
- Stambp: (TS28, knock-in reporter) PMID:24194600
- Stard10: (TS28, knock-in reporter) PMID:24194600
- Stat1 (signal transducer and activator of transcription 1): (TS28, RT-PCR)
- Stat3: (TS28, RT-PCR)
- Stat5a: (TS28, RT-PCR)
- Stat5b: (TS28, RT-PCR)
- Stc1: (TS13, immunohistochemistry) PMID:10810309; (TS22, northern) PMID:11146507; 6 more
- Steap3: (TS17, western) PMID:40468068; (TS28, knock-in reporter) PMID:24194600
- Stim1: (TS21, RT-PCR) PMID:9680387; (TS28, RT-PCR) PMID:27399837
- Stim2: (TS28, knock-in reporter) PMID:24194600
- Stimate: (TS28, RT-PCR) PMID:27399837
- Stip1: (TS26, immunohistochemistry) PMID:19760599; (TS22, western) PMID:19760599; 8 more
- Stk11 (serine/threonine kinase 11): (TS14, immunohistochemistry) PMID:12060709
- Stk16: (TS28, knock-in reporter) PMID:24194600; (TS28, northern) PMID:9712705; 2 more
- Stk17b: (TS28, RNA in situ) PMID:16517594; (TS20, RNA in situ) PMID:16517594
- Stk25: (TS22, RNA in situ) PMID:14681479
- Stk38: (TS28, knock-in reporter) PMID:24194600
- Stk40 (serine/threonine kinase 40): (TS26, western) PMID:27899448
- Stmn4: (TS22, RNA in situ) PMID:14681479
- Stox2: (TS28, knock-in reporter) PMID:24194600
- Stra6: (TS28, northern) PMID:9203140
- Strap (serine/threonine kinase receptor associated protein): (TS28, northern) PMID:9856985
- Strn3: (TS28, knock-in reporter) PMID:24194600
- Strn4: (TS28, knock-in reporter) PMID:24194600
- Stx11: (TS28, RT-PCR) PMID:19169743; (TS26, RT-PCR) PMID:19169743; 1 more
- Stx16: (TS28, knock-in reporter) PMID:24194600
- Stx18: (TS28, knock-in reporter) PMID:24194600
- Stx19: (TS28, western) PMID:16420529
- Stx2: (TS25, western) PMID:1581962
- Stxbp1: (TS28, knock-in reporter) PMID:24194600
- Styxl2: (TS28, western) PMID:38829202; (TS17, RNA in situ) PMID:38829202; 1 more
- Sub1: (TS17, RNA in situ) PMID:20059953
- Sucla2: (TS25, RT-PCR) PMID:27215380; (TS20, knock-in reporter) PMID:24271779; 2 more
- Suclg1: (TS22, RNA in situ) PMID:17626619; (TS22, RNA in situ) PMID:14681479; 1 more
- Suclg2: (TS22, RNA in situ) PMID:17626619; (TS22, RNA in situ) PMID:14681479; 2 more
- Suco: (TS28, northern) PMID:20440000
- Sufu: (TS28, knock-in reporter) PMID:24194600; (TS15, RNA in situ) PMID:11557033; 2 more
- Sulf2 (sulfatase 2): (TS17, knock-in reporter) PMID:17593974; (TS19, knock-in reporter) PMID:17593974
- Sult2a1: (TS28, RT-PCR) PMID:12639899; (TS20, RNA in situ) PMID:30452639
- Sult2b1: (TS22, RNA in situ) PMID:14681479; (TS28, RT-PCR) PMID:12639899
- Sumo1: (TS27, western) PMID:33211757; (TS23, immunohistochemistry) PMID:33211757; 8 more
- Sumo2: (TS27, RT-PCR) PMID:24891386; (TS28, western) PMID:24891386; 3 more
- Sumo3: (TS28, RT-PCR) PMID:24891386; (TS28, RT-PCR) PMID:12466854; 3 more
- Sun1: (TS24, western) PMID:37067297
- Sun2: (TS24, western) PMID:37067297; (TS28, knock-in reporter) PMID:24194600
- Suox: (TS22, RNA in situ) PMID:14681479
- Supt16: (TS22, RNA in situ) PMID:14681479
- Supt4a: (TS28, northern) PMID:8786137; (TS28, RT-PCR) PMID:9776760
- Supt4b: (TS28, RT-PCR) PMID:9776760
- Supt6: (TS28, northern) PMID:8786132
- Supv3l1: (TS28, knock-in reporter) PMID:19937380
- Susd6: (TS28, knock-in reporter) PMID:24194600
- Suv39h1: (TS20, RNA in situ) PMID:10202156; (TS28, northern) PMID:11094092
- Suv39h2: (TS22, RNA in situ) PMID:14681479; (TS28, northern) PMID:11094092
- Suz12: (TS20, RT-PCR) PMID:16138909; (TS15, RNA in situ) PMID:24711647; 5 more
- Sv2a: (TS22, RNA in situ) PMID:14681479
- Svil: (TS26, RT-PCR) PMID:19075228; (TS22, RT-PCR) PMID:19075228; 2 more
- Swhtr: (TS15, RT-PCR) PMID:37919291; (TS22, RT-PCR) PMID:37919291; 4 more
- Sycp1: (TS28, RT-PCR) PMID:14648882; (TS22, RT-PCR) PMID:14648882
- Sycp3: (TS22, RT-PCR) PMID:16850184
- Syn3: (TS28, knock-in reporter) PMID:24194600
- Syncrip: (TS25, western) PMID:22357624; (TS22, RNA in situ) PMID:14681479; 2 more
- Syne1: (TS28, RT-PCR) PMID:22826121
- Syne2: (TS24, western) PMID:38569934; (TS20, western) PMID:38569934; 5 more
- Syne3 (spectrin repeat containing, nuclear envelope family member 3): (TS28, RT-PCR) PMID:22826121
- Syngr1: (TS25, RNA in situ) PMID:9760194; (TS28, northern) PMID:9760194; 1 more
- Syngr2: (TS28, northern) PMID:9760194
- Synj1: (TS17, RNA in situ) PMID:12466854
- Synj2 (synaptojanin 2): (TS28, RT-PCR) PMID:9442075; (TS28, northern) PMID:9442075
- Synm: (TS28, western) PMID:15265691; (TS27, immunohistochemistry) PMID:15265691; 7 more
- Synpo2l: (TS13, RNA in situ) PMID:20215401; (TS20, RT-PCR) PMID:20215401; 7 more
- Synrg: (TS28, knock-in reporter) PMID:24194600
- Syt1: (TS22, RNA in situ) PMID:14681479
- Syt10: (TS22, RNA in situ) PMID:14681479
- Syt11: (TS22, RNA in situ) PMID:14681479
- Syt13: (TS28, RT-PCR) PMID:11171101; (TS22, RNA in situ) PMID:14681479
- Syt15: (TS28, RT-PCR) PMID:12788067
- Syt2: (TS22, RNA in situ) PMID:14681479
- Syt3: (TS22, RNA in situ) PMID:14681479
- Syt7: (TS22, RNA in situ) PMID:14681479; (TS26, RT-PCR) PMID:39682078
- Syt9: (TS28, RT-PCR) PMID:17431699; (TS21, RT-PCR) PMID:17431699
- Sytl1 (synaptotagmin-like 1): (TS28, RT-PCR) PMID:11243866
- Sytl2: (TS28, RT-PCR) PMID:11243866; (TS28, RT-PCR) PMID:11327731
- Sytl3 (synaptotagmin-like 3): (TS28, RT-PCR) PMID:11327731; (TS28, RT-PCR) PMID:11243866
- Szt2: (TS28, northern) PMID:19624305
- T (brachyury, T-box transcription factor T): (TS12, RT-PCR) PMID:16545989; (TS12, RT-PCR) PMID:10529424; 5 more
- Tab2 (TGF-beta activated kinase 1/MAP3K7 binding protein 2): (TS28, northern) PMID:12556483; (TS22, RNA in situ) PMID:14681479
- Tab3: (TS28, RT-PCR) PMID:17431699; (TS21, RT-PCR) PMID:17431699
- Tac2: (TS28, RT-PCR)
- Tac4: (TS28, RT-PCR) PMID:12383518
- Tacc1: (TS14, immunohistochemistry) PMID:16496324; (TS16, immunohistochemistry) PMID:16496324
- Tacc2: (TS28, northern) PMID:11847113
- Tacc3: (TS28, northern) PMID:11847113
- Tacr1: (TS22, RNA in situ) PMID:14681479
- Tada1: (TS28, knock-in reporter) PMID:24194600
- Taf1: (TS28, RT-PCR) PMID:22842574
- Taf10: (TS15, immunohistochemistry) PMID:28893950
- Taf11: (TS17, RNA in situ) PMID:20059953
- Taf15: (TS28, western) PMID:11422378
- Taf1b: (TS17, RNA in situ) PMID:20059953
- Taf3: (TS22, RNA in situ) PMID:14681479
- Taf6: (TS28, knock-in reporter) PMID:24194600
- Taf8 (TATA-box binding protein associated factor 8): (TS19, knock-in reporter) PMID:11076765; (TS19, RNA in situ) PMID:11076765
- Tafazzin: (TS28, RT-PCR) PMID:36539111
- Tagln: (TS28, RT-PCR) PMID:16537907; (TS22, immunohistochemistry) PMID:22138150; 12 more
- Tagln2: (TS28, northern) PMID:12049783; (TS26, immunohistochemistry) PMID:12049783
- Tal1: (TS20, RT-PCR) PMID:10529424; (TS14, RT-PCR) PMID:10529424; 2 more
- Taldo1: (TS25, RT-PCR) PMID:27215380
- Tango2: (TS28, RT-PCR) PMID:14614146; (TS16, RT-PCR) PMID:15778864
- Tango6 (transport and golgi organization 6): (TS28, knock-in reporter) PMID:24194600
- Tank: (TS28, RT-PCR)
- Tapbp: (TS28, RT-PCR) PMID:15112104
- Tapt1: (TS28, RT-PCR) PMID:17151244
- Tarbp1: (TS28, knock-in reporter) PMID:24194600
- Tarbp2: (TS21, knock-in reporter) PMID:29467169; (TS21, RT-PCR) PMID:29467169
- Tardbp: (TS28, knock-in reporter) PMID:20040602; (TS17, RNA in situ) PMID:20059953; 3 more
- Tatdn2: (TS28, knock-in reporter) PMID:24194600
- Tbc1d1: (TS28, knock-in reporter) PMID:24194600
- Tbc1d24 (TBC1 domain family, member 24): (TS28, RT-PCR) PMID:26668325
- Tbc1d4: (TS28, knock-in reporter) PMID:24194600; (TS28, northern) PMID:11829485
- Tbcb: (TS28, northern) PMID:17217416
- Tbck: (TS28, knock-in reporter) PMID:24194600
- Tbk1: (TS22, RNA in situ) PMID:14681479
- Tbp: (TS28, RT-PCR) PMID:19200403; (TS28, RT-PCR) PMID:16412700
- Tbpl1: (TS28, RT-PCR) PMID:16412700
- Tbr1: (TS22, RNA in situ) PMID:14681479
- Tbrg1 (transforming growth factor beta regulated gene 1): (TS28, northern) PMID:7654366
- Tbx1: (TS28, RT-PCR) PMID:11709542; (TS28, RT-PCR) PMID:14614146; 6 more
- Tbx10: (TS15, RNA in situ) PMID:20059953; (TS17, RNA in situ) PMID:20059953
- Tbx18: (TS15, RNA in situ) PMID:11118889; (TS15, RNA in situ) PMID:20059953; 17 more
- Tbx2: (TS20, RT-PCR) PMID:16870172; (TS12, RNA in situ) PMID:10079226; 4 more
- Tbx20: (TS15, RNA in situ) PMID:11118890; (TS15, RNA in situ) PMID:10940636; 20 more
- Tbx22: (TS17, RNA in situ) PMID:20059953
- Tbx3: (TS23, western) PMID:29107716; (TS28, northern) PMID:7920656; 12 more
- Tbx3os1: (TS28, RT-PCR) PMID:29716997
- Tbx5: (TS17, RNA in situ) PMID:11238910; (TS17, RNA in situ) PMID:20059953; 44 more
- Tbxa2r (thromboxane A2 receptor): (TS28, RT-PCR)
- Tcaim: (TS28, knock-in reporter) PMID:24194600
- Tcap: (TS17, RNA in situ) PMID:9817758; (TS15, RNA in situ) PMID:9817758
- Tcea1: (TS28, northern) PMID:9685180; (TS28, RT-PCR) PMID:23169579
- Tcea2 (transcription elongation factor A (SII), 2): (TS28, RT-PCR) PMID:23169579; (TS17, RNA in situ) PMID:20059953; 1 more
- Tcea3: (TS17, RNA in situ) PMID:19658189; (TS28, RT-PCR) PMID:23169579; 3 more
- Tcf12: (TS22, RNA in situ) PMID:14681479
- Tcf15 (transcription factor 15): (TS28, northern) PMID:7729571; (TS28, northern) PMID:7597044
- Tcf19: (TS28, RT-PCR) PMID:23860123
- Tcf20: (TS16, RT-PCR) PMID:15778864; (TS28, northern) PMID:10849425
- Tcf21: (TS21, RNA in situ) PMID:11287187; (TS21, RNA in situ) PMID:9507058; 15 more
- Tcf25: (TS28, northern) PMID:12107429; (TS22, RNA in situ) PMID:12107429; 2 more
- Tcf4: (TS28, northern) PMID:8978694; (TS22, RNA in situ) PMID:14681479; 1 more
- Tcf7: (TS24, RT-PCR) PMID:17198697; (TS21, RT-PCR) PMID:17198697; 3 more
- Tcf7l1 (transcription factor 7 like 1 (T cell specific, HMG box)): (TS28, RT-PCR) PMID:22573616; (TS22, RNA in situ) PMID:14681479; 1 more
- Tcf7l2: (TS28, RT-PCR) PMID:11845287; (TS22, RNA in situ) PMID:14681479; 3 more
- Tcirg1: (TS28, northern) PMID:10722719; (TS28, northern) PMID:10702241; 3 more
- Tcof1 (treacle ribosome biogenesis factor 1): (TS28, RT-PCR) PMID:9158147; (TS28, northern) PMID:9299440
- Tcp1: (TS28, northern) PMID:1383093
- Tdp2: (TS28, northern) PMID:10764746
- Tdrd12: (TS28, northern) PMID:12787504
- Tead1: (TS13, immunohistochemistry) PMID:19004856; (TS21, RNA in situ) PMID:9671946; 4 more
- Tead2: (TS28, northern) PMID:9502435; (TS28, northern) PMID:11024178; 1 more
- Tead3 (TEA domain family member 3): (TS15, RNA in situ) PMID:20059953; (TS23, RNA in situ) PMID:9671946; 5 more
- Tead4: (TS28, northern) PMID:8920920; (TS28, northern) PMID:8631987; 4 more
- Tec: (TS28, RNase protection) PMID:10343129; (TS26, RNA in situ) PMID:9419413; 4 more
- Tek: (TS20, RNA in situ) PMID:1630810; (TS12, RNA in situ) PMID:1630810; 8 more
- Telo2 (telomere maintenance 2): (TS28, RT-PCR) PMID:18160036
- Tenm1: (TS22, RNA in situ) PMID:14681479
- Tenm3: (TS22, RNA in situ) PMID:14681479
- Tent4a: (TS28, knock-in reporter) PMID:24194600
- Tent5a: (TS28, RT-PCR) PMID:26803617
- Terf1: (TS22, RT-PCR) PMID:28437249; (TS26, RT-PCR) PMID:28437249; 5 more
- Terf2: (TS20, RT-PCR) PMID:28437249; (TS22, RT-PCR) PMID:28437249; 10 more
- Terf2ip: (TS16, RT-PCR) PMID:28437249; (TS20, RT-PCR) PMID:28437249; 5 more
- Tert (telomerase reverse transcriptase): (TS28, RNase protection) PMID:9582020; (TS27, RNase protection) PMID:9582020
- Tesc: (TS22, RT-PCR) PMID:19345287; (TS17, RNA in situ) PMID:19345287; 12 more
- Tesk2 (testis-specific kinase 2): (TS22, RNA in situ) PMID:14681479
- Tesmin: (TS22, RT-PCR) PMID:14648882; (TS28, RT-PCR) PMID:14648882
- Tet1: (TS28, RT-PCR) PMID:25582196; (TS28, RT-PCR) PMID:20639862
- Tet2 (tet methylcytosine dioxygenase 2): (TS28, RT-PCR) PMID:20639862
- Tet3: (TS28, RT-PCR) PMID:20639862
- Tex2: (TS28, knock-in reporter) PMID:24194600
- Tfam: (TS28, western) PMID:9500544; (TS17, immunohistochemistry) PMID:35237793; 5 more
- Tfap2a: (TS21, RNase protection) PMID:1989904
- Tfap2d: (TS17, RNA in situ) PMID:12711551; (TS15, RNA in situ) PMID:12711551
- Tfap4: (TS28, northern) PMID:16924111; (TS28, western) PMID:16924111
- Tfb1m: (TS28, RT-PCR) PMID:27166947
- Tfb2m: (TS28, RT-PCR) PMID:27166947; (TS28, RT-PCR)
- Tfcp2: (TS28, RT-PCR) PMID:8157699; (TS28, western) PMID:8157699
- Tfcp2l1: (TS15, RNA in situ) PMID:20059953; (TS17, RNA in situ) PMID:20059953
- Tfdp1: (TS19, RNA in situ) PMID:9376316; (TS23, western) PMID:15282318; 2 more
- Tfdp2: (TS23, western) PMID:15282318; (TS28, northern) PMID:9000141
- Tfe3: (TS28, RT-PCR) PMID:12652657
- Tfeb: (TS28, northern) PMID:9806910; (TS26, RNase protection) PMID:9626501; 2 more
- Tff1: (TS17, RNA in situ) PMID:12466854
- Tff3 (trefoil factor 3, intestinal): (TS17, RNA in situ) PMID:12466854
- Tfpi: (TS28, northern) PMID:9974373
- Tfpi2: (TS28, northern) PMID:8945635
- Tfrc: (TS17, western) PMID:40468068
- Tgds: (TS22, RNA in situ) PMID:14681479
- Tgfa: (TS28, RT-PCR) PMID:18069687; (TS28, RT-PCR)
- Tgfb1: (TS23, RNA in situ) PMID:12815630; (TS17, immunohistochemistry) PMID:9724050; 43 more
- Tgfb1i1: (TS15, RNA in situ) PMID:20059953; (TS17, RNA in situ) PMID:11437454; 4 more
- Tgfb2: (TS22, RNA in situ) PMID:12815630; (TS19, immunohistochemistry) PMID:15305298; 28 more
- Tgfb3: (TS20, RT-PCR) PMID:25190801; (TS23, immunohistochemistry) PMID:1955457; 17 more
- Tgfbi (transforming growth factor, beta induced): (TS21, northern) PMID:15907457; (TS20, RNA in situ) PMID:10913330; 3 more
- Tgfbr1: (TS20, RT-PCR) PMID:9921650; (TS28, knock-in reporter); 3 more
- Tgfbr2: (TS28, RNase protection) PMID:8541216; (TS15, RNA in situ) PMID:8541216; 8 more
- Tgfbrap1: (TS28, northern) PMID:20961651; (TS28, western) PMID:20961651
- Tgif1: (TS27, RT-PCR) PMID:15749073; (TS26, RT-PCR) PMID:15749073; 2 more
- Tgif2: (TS27, RT-PCR) PMID:15749073; (TS20, RNA in situ) PMID:15749073; 3 more
- Tgm2: (TS22, RNA in situ) PMID:14681479; (TS28, RT-PCR) PMID:15857675
- Tgm3: (TS20, RT-PCR) PMID:15740639; (TS21, RT-PCR) PMID:15740639; 5 more
- Tgs1: (TS24, immunohistochemistry) PMID:22982455
- Th: (TS26, immunohistochemistry) PMID:10974669; (TS27, immunohistochemistry) PMID:21518883; 3 more
- Tha1: (TS28, RT-PCR) PMID:15757516
- Thap12: (TS16, RT-PCR) PMID:15778864
- Thap7: (TS17, RT-PCR) PMID:25658046
- Thbs1: (TS19, RNA in situ) PMID:8400410; (TS26, RNase protection) PMID:8400410; 15 more
- Thbs2: (TS25, RNase protection) PMID:8400410; (TS22, RNase protection) PMID:8400410; 13 more
- Thbs4: (TS28, knock-in reporter); (TS28, RT-PCR); 1 more
- Thra: (TS22, RNA in situ) PMID:14681479; (TS28, knock-in reporter) PMID:24194600; 3 more
- Thrb: (TS27, RT-PCR) PMID:21149577; (TS28, RT-PCR) PMID:15240882; 3 more
- Thrsp: (TS22, RNA in situ) PMID:14681479
- Thsd1: (TS28, knock-in reporter) PMID:24194600; (TS28, RT-PCR) PMID:16455951; 1 more
- Thsd4: (TS28, RT-PCR) PMID:19940141
- Tiam1: (TS28, RT-PCR) PMID:12466854
- Tiam2 (T cell lymphoma invasion and metastasis 2): (TS28, northern) PMID:10364228
- Tie1: (TS20, RT-PCR) PMID:12554357; (TS23, RT-PCR) PMID:12554357; 8 more
- Tigar: (TS20, RT-PCR) PMID:35237793
- Tigd5: (TS17, RNA in situ) PMID:20059953
- Timeless: (TS28, northern) PMID:9856465; (TS28, northern) PMID:10963667; 2 more
- Timm22: (TS28, knock-in reporter) PMID:24194600
- Timm23: (TS22, western) PMID:33913477; (TS21, RT-PCR) PMID:33913477; 8 more
- Timp1: (TS28, northern) PMID:9013889; (TS28, northern) PMID:11052264; 3 more
- Timp2: (TS27, RT-PCR) PMID:11988080; (TS28, RT-PCR) PMID:28077597; 7 more
- Timp3: (TS26, RT-PCR) PMID:27694478; (TS27, RT-PCR) PMID:27694478; 6 more
- Timp4: (TS28, northern) PMID:9013889; (TS27, RT-PCR) PMID:11988080; 2 more
- Tinf2: (TS22, RT-PCR) PMID:28437249; (TS26, RT-PCR) PMID:28437249; 5 more
- Tiprl: (TS28, knock-in reporter) PMID:24194600
- Tjp1: (TS28, RT-PCR)
- Tk1: (TS22, RNA in situ) PMID:14681479
- Tkt: (TS22, RNA in situ) PMID:14681479; (TS28, northern) PMID:8969223; 1 more
- Tlcd5: (TS28, knock-in reporter) PMID:24194600
- Tldc2: (TS28, RT-PCR) PMID:26668325
- Tle1: (TS22, RNA in situ) PMID:14681479
- Tle2 (transducin-like enhancer of split 2): (TS28, northern) PMID:11486032
- Tle3: (TS22, RNA in situ) PMID:14681479
- Tle4: (TS23, RNA in situ) PMID:21267068
- Tle5: (TS28, northern) PMID:8369224; (TS28, northern) PMID:7916324; 6 more
- Tle6: (TS28, northern) PMID:11486032
- Tlk1: (TS28, knock-in reporter) PMID:24194600
- Tlk2: (TS28, northern) PMID:10455159
- Tll1: (TS13, RNA in situ) PMID:10331975; (TS28, RT-PCR) PMID:10331975; 7 more
- Tln1: (TS16, immunohistochemistry) PMID:23266827; (TS27, western) PMID:23266827; 3 more
- Tln2: (TS27, western) PMID:23266827; (TS24, western) PMID:23266827; 2 more
- Tlnrd1: (TS28, northern) PMID:11247670
- Tlr2: (TS28, RT-PCR)
- Tlx3: (TS15, RNA in situ) PMID:20059953
- Tm7sf3: (TS22, RNA in situ) PMID:14681479
- Tm9sf1: (TS28, western) PMID:38719197
- Tm9sf2: (TS28, northern) PMID:12433684; (TS28, western) PMID:38719197
- Tm9sf3: (TS28, western) PMID:38719197
- Tm9sf4: (TS28, western) PMID:38719197
- Tmco6: (TS28, knock-in reporter) PMID:24194600
- Tmeff1: (TS22, RNA in situ) PMID:14681479
- Tmem100: (TS20, knock-in reporter) PMID:27626380
- Tmem114: (TS28, RT-PCR) PMID:21276448
- Tmem116: (TS28, RT-PCR) PMID:34789718
- Tmem119: (TS28, northern) PMID:20025746; (TS28, RT-PCR) PMID:31202927
- Tmem129: (TS28, knock-in reporter) PMID:24194600
- Tmem134: (TS26, RT-PCR) PMID:19075228; (TS27, RT-PCR) PMID:19075228; 2 more
- Tmem14a: (TS28, knock-in reporter) PMID:24194600
- Tmem14c (transmembrane protein 14C): (TS28, northern) PMID:25157825; (TS28, RT-PCR) PMID:25157825
- Tmem161b: (TS28, knock-in reporter) PMID:24194600
- Tmem163: (TS17, RNA in situ) PMID:16870172; (TS19, RNA in situ) PMID:16870172
- Tmem176b (transmembrane protein 176B): (TS22, RNA in situ) PMID:14681479; (TS28, northern) PMID:16814752
